mlf1
Homo sapiens, Harmonizome dataset GeneRIF Biological Term Annotations

myeloid leukemia factor 1. This gene encodes an oncoprotein which is thought to play a role in the phenotypic determination of hemopoetic cells. Translocations between this gene and nucleophosmin have been associated with myelodysplastic syndrome and acute myeloid leukemia. Multiple transcript variants encoding different isoforms have been found for this gene. [provided by RefSeq, Sep 2010] (NCBI Entrez Gene Database, 4291)

Set type: biological term
Association: gene-biological term associations from literature-supported statements describing functions of genes
Measurement: association by literature curation

Genes (3):
YWHAE, CENPU, MLF1
